microRNA set: RP11-290F20.1
Species: Homo sapiens
Database: miEAA, NPInter mature

microRNAs (3):
hsa-miR-138-2-3p, hsa-miR-218-1-3p, hsa-miR-106a-3p
